# Cancer Pain

Organism: Homo sapiens
Source: Enrichr library DisGeNET
Set type: genes associated with a disease
Resource: https://www.disgenet.org

Genes (15):
- F2RL1 (F2R like trypsin receptor 1)
- CYP2D6 (cytochrome P450 family 2 subfamily D member 6 (gene/pseudogene))
- CYP3A5 (cytochrome P450 family 3 subfamily A member 5)
- CYP3A4 (cytochrome P450 family 3 subfamily A member 4)
- OPRM1 (opioid receptor mu 1)
- GCH1 (GTP cyclohydrolase 1)
- COMT (catechol-O-methyltransferase)
- TRPV1 (transient receptor potential cation channel subfamily V member 1)
- EDNRB (endothelin receptor type B)
- EDN1 (endothelin 1)
- CCL2 (C-C motif chemokine ligand 2)
- MIR34C (microRNA 34c)
- TMPRSS2 (transmembrane serine protease 2)
- EDNRA (endothelin receptor type A)
- CNR2 (cannabinoid receptor 2)
